CDF3 (AT3G47500) (part 3 of 3)
Arabidopsis thaliana, AGRIS AtRegNet

DAP-seq targets, PMID 27203113, continued:
AT5G37570, AT5G37790, AT5G37795, AT5G37840, AT5G37875, AT5G37930, AT5G37940, AT5G37960, AT5G37970, AT5G38000, AT5G38010, AT5G38035, AT5G38070, AT5G38096, AT5G38170, AT5G38200, AT5G38212, AT5G38230, AT5G38570, AT5G38690, AT5G38750, AT5G38760, AT5G38840, AT5G38895, AT5G38960,
AT5G39090, AT5G39205, AT5G39230, AT5G39245, AT5G39380, AT5G39410, AT5G39450, AT5G39471, AT5G39490, AT5G39532, AT5G39581, AT5G39600, AT5G39770, AT5G39850, AT5G40040, AT5G40060, AT5G40130, AT5G40140, AT5G40250, AT5G40300, AT5G40316, AT5G40540, AT5G40595, AT5G40620, AT5G40640,
AT5G40690, AT5G40710, AT5G40750, AT5G40800, AT5G40810, AT5G40860, AT5G40910, AT5G40970, AT5G41060, AT5G41100, AT5G41120, AT5G41180, AT5G41190, AT5G41380, AT5G41450, AT5G41620, AT5G41740, AT5G41960, AT5G42053, AT5G42200, AT5G42210, AT5G42350, AT5G42360, AT5G42370, AT5G42405,
AT5G42560, AT5G42570, AT5G42610, AT5G42655, AT5G42660, AT5G42670, AT5G42720, AT5G42910, AT5G42930, AT5G42965, AT5G43066, AT5G43150, AT5G43200, AT5G43210, AT5G43390, AT5G43403, AT5G43535, AT5G43755, AT5G43790, AT5G43800, AT5G43960, AT5G44005, AT5G44080, AT5G44150, AT5G44170,
AT5G44220, AT5G44350, AT5G44450, AT5G44470, AT5G44565, AT5G44568, AT5G44578, AT5G44582, AT5G44585, AT5G44660, AT5G44720, AT5G44770, AT5G44910, AT5G45095, AT5G45116, AT5G45120, AT5G45170, AT5G45200, AT5G45220, AT5G45230, AT5G45240, AT5G45275, AT5G45320, AT5G45540, AT5G45650,
AT5G45690, AT5G45700, AT5G45720, AT5G45790, AT5G45920, AT5G45973, AT5G46040, AT5G46080, AT5G46200, AT5G46295, AT5G46580, AT5G46620, AT5G46710, AT5G46730, AT5G46850, AT5G46874, AT5G46915, AT5G47060, AT5G47160, AT5G47170, AT5G47180, AT5G47510, AT5G47610, AT5G47660, AT5G47730,
AT5G47800, AT5G47818, AT5G47830, AT5G47860, AT5G47900, AT5G47928, AT5G47950, AT5G47980, AT5G48385, AT5G48465, AT5G48500, AT5G48510, AT5G48560, AT5G48610, AT5G48620, AT5G48660, AT5G48680, AT5G48710, AT5G48800, AT5G49110, AT5G49120, AT5G49170, AT5G49215, AT5G49320, AT5G49370,
AT5G49465, AT5G49525, AT5G49530, AT5G49540, AT5G49610, AT5G49680, AT5G49690, AT5G49800, AT5G49870, AT5G49900, AT5G49990, AT5G50010, AT5G50011, AT5G50012, AT5G50020, AT5G50050, AT5G50120, AT5G50130, AT5G50150, AT5G50290, AT5G50350, AT5G50500, AT5G50780, AT5G50801, AT5G50860,
AT5G50900, AT5G50990, AT5G51055, AT5G51110, AT5G51190, AT5G51195, AT5G51260, AT5G51270, AT5G51560, AT5G51570, AT5G51670, AT5G51770, AT5G51812, AT5G51880, AT5G51920, AT5G52020, AT5G52050, AT5G52070, AT5G52280, AT5G52430, AT5G52495, AT5G52750, AT5G52770, AT5G52880, AT5G52882,
AT5G52990, AT5G53020, AT5G53030, AT5G53090, AT5G53140, AT5G53144, AT5G53410, AT5G53420, AT5G53451, AT5G53486, AT5G53500, AT5G53570, AT5G53620, AT5G53680, AT5G53740, AT5G53750, AT5G53780, AT5G53830, AT5G53960, AT5G54090, AT5G54145, AT5G54210, AT5G54400, AT5G54950, AT5G55140,
AT5G55380, AT5G55508, AT5G55530, AT5G55560, AT5G55565, AT5G55650, AT5G55830, AT5G55855, AT5G55860, AT5G55870, AT5G56040, AT5G56060, AT5G56220, AT5G56260, AT5G56430, AT5G56440, AT5G56530, AT5G56544, AT5G56570, AT5G56790, AT5G56830, AT5G56840, AT5G56865, AT5G56880, AT5G56890,
AT5G56920, AT5G57010, AT5G57060, AT5G57070, AT5G57100, AT5G57123, AT5G57126, AT5G57130, AT5G57150, AT5G57181, AT5G57330, AT5G57500, AT5G57580, AT5G57625, AT5G57710, AT5G57720, AT5G57770, AT5G57910, AT5G58100, AT5G58200, AT5G58300, AT5G58370, AT5G58390, AT5G58495, AT5G58530,
AT5G58575, AT5G58610, AT5G58784, AT5G58880, AT5G58900, AT5G59000, AT5G59020, AT5G59105, AT5G59110, AT5G59130, AT5G59210, AT5G59350, AT5G59360, AT5G59390, AT5G59470, AT5G59660, AT5G59662, AT5G59770, AT5G59790, AT5G59830, AT5G59990, AT5G60260, AT5G60400, AT5G60520, AT5G60590,
AT5G60610, AT5G60700, AT5G60730, AT5G60760, AT5G60820, AT5G61090, AT5G61120, AT5G61190, AT5G61290, AT5G61330, AT5G61412, AT5G61495, AT5G61570, AT5G61610, AT5G61890, AT5G61970, AT5G61990, AT5G62030, AT5G62080, AT5G62110, AT5G62260, AT5G62420, AT5G62576, AT5G62620, AT5G62623,
AT5G62660, AT5G62710, AT5G62770, AT5G62800, AT5G62820, AT5G62865, AT5G62890, AT5G62910, AT5G63040, AT5G63060, AT5G63087, AT5G63135, AT5G63180, AT5G63260, AT5G63300, AT5G63550, AT5G63620, AT5G64030, AT5G64100, AT5G64190, AT5G64220, AT5G64230, AT5G64250, AT5G64320, AT5G64341,
AT5G64342, AT5G64343, AT5G64550, AT5G64552, AT5G64650, AT5G64680, AT5G64690, AT5G64710, AT5G64735, AT5G64855, AT5G65000, AT5G65040, AT5G65130, AT5G65170, AT5G65180, AT5G65220, AT5G65250, AT5G65260, AT5G65300, AT5G65340, AT5G65440, AT5G65470, AT5G65575, AT5G65590, AT5G65600,
AT5G65660, AT5G65685, AT5G65687, AT5G65760, AT5G65920, AT5G65925, AT5G66180, AT5G66220, AT5G66310, AT5G66440, AT5G66455, AT5G66550, AT5G66600, AT5G66607, AT5G66650, AT5G66710, AT5G66817, AT5G66820, AT5G66930, AT5G67000, AT5G67090, AT5G67120, AT5G67200, AT5G67265, AT5G67290,
AT5G67340, AT5G67350, AT5G67430, AT5G67460, AT5G67490, AT5G67640, ATARD2, ATB BETA, ATB' DELTA, ATBETAFRUCT4, ATBFRUCT1, ATBRXL2, AtCDC48B, ATCS, ATCSA-1, ATE2F2, ATFP8, ATG18G, ATG8F, ATGP4, ATH1, ATHB-15, ATHB13, ATI1, AtIPCS1,
ATK2, ATK4, ATL43, ATL4H, ATL5, ATL9, ATLIG4, ATMAK3, ATMND1, ATMPK13, ATMYC1, ATN1, ATOEP16-2, ATOZI1, ATPMEPCRD, AtPOT1a, ATRER1A, ATRER1C1, ATS1, ATS3, ATSERAT3;1, ATSMC2, ATSPS4F, ATVPS33, AUF2,
AUG2, AUR1, AUX1, AVA-P2, AVA-P4, AVP1, AXR1, AZG2, AZI1, B ALPHA, BAC2, BAG1, BAM1, BAM2, BAM3, BAM4, BAP2, BARS1, BASS2, BAT1, BBD1, BBX12, BBX14, BBX15, BBX16,
BBX18, BBX19, BBX26, BBX28, BBX30, BBX8, BCA6, BCAT-1, BCAT4, BCAT7, BCCP2, BCE2, BCP1, BEE1, BEE2, BEH3, BES1, BETA-OHASE 1, BETA-OHASE 2, BGAL1, BGAL12, BGAL2, BGAL3, BGAL8, BGAL9,
BGLU16, BGLU19, BGLU27, BGLU31, BGLU6, BG_PPAP, bHLH071, bHLH093, bHLH121, BHLH32, BKI1, BLH11, BLH4, BLH5, BLH7, BLI, BLT, BMY3, BOA, BOB1, BON1, BON2, BOP1, BOR4, BOU,
BPC3, BPEp, BPM1, BPM2, BR6OX2, BRG1, BRG2, BRG3, BRH1, BRI1, BRL1, BRL2, BRS1, BRXL1, BRXL4, BSK2, BSK5, BSK6, BT1, BT2, BT4, BTS, BUBR1, BXL1, bZIP16,
bZIP2, BZIP27, bZIP3, bZIP4, bZIP42, bZIP44, bZIP5, bZIP58, BZIP60, BZIP9, BZO1, BZO2H3, BZS1, C/VIF1, CA2, CAD1, CAD5, CALS1, CAM1, CAM4, CAM8, CAMBP25, CAND1, Cand7, CAP1,
CARA, CaS, CAT2, CAT4, CAX3, CAX7, CB5-C, CB5-D, CBF4, CBL, CBL1, CBL2, CCA1, CCB1, CCB3, CCP2, CCT, CDC20.4, cdc2cAt, CDC48B, CDF1, CDF2, CDF3, CDI, CDPK19,
CDPK9, CDS4, CDS5, CDT1B, CEL3, CEP1, CEP3, CER10, CER7, CES, CESA2, CHIA, CHIL, CHLI1, CHLI2, CHR1, CHR11, CHR38, CHR5, CHX18, CHX20, CHX24, CHX3, CIB22, CIB5,
CID12, CID4, CID9, CIL, CIPK20, CIPK23, CIPK26, CIPK3, CIPK7, ckl5, CKL6, CKS, CKX6, CKX7, CLC-C, CLC-D, CLE11, CLE16, CLE17, CLE18, CLE19, CLE20, CLE21, CLE25, CLE26,
CLE27, CLE4, CLE41, CLE42, CLE44, CLE45, CLE5, CLE7, CLH2, CLL2, CLPR1, CLT1, CM1, CML11, CML38, CMPG1, CMPG2, CMT1, CMT2, CNBT1, CNGC13, CNGC15, CNGC18, CNGC8, CO,
COAD, COBL2, COI1, COL2, COL5, COL9, COP9, COPT3, COPT4, COR27, COX15, CP1, CPD, CPK13, CPK21, CPK25, CPK29, CPL3, CPN60B, cPT9, CRC, CRCK3, CRF1, CRF10, CRF11,
CRF12, CRF3, CRF4, CRK, CRK1, CRK3, CRY2, CRY3, CSA1, CSD2, CSDP1, CSLA02, CSLA10, CSLC04, CSLD2, CSLG3, CSP3, CSR1, CSTF64, CSTF77, CSY3, CSY5, CTEXP, CUC1, CUL2,
CVP2, CWINV2, CXE12, CYC1BAT, CYCA1;1, CYCA2;1, CYCB1;4, CYCB2;2, CYCB3;1, CYCD3;1, CYCD3;3, CYCD4;1, CYCD4;2, CYCP4;1, CYL1, CYP38, CYP51G1, CYP59, CYP702A8, CYP705A13, CYP705A21, CYP705A24, CYP705A25, CYP706A1, CYP706A6,
CYP708A2, CYP709B1, CYP715A1, CYP71A16, CYP71A25, CYP71B12, CYP71B19, CYP71B21, CYP722A1, CYP724A1, CYP72C1, CYP735A2, CYP76C3, CYP76C6, CYP77B1, CYP78A5, CYP78A8, CYP78A9, CYP79B3, CYP79C2, CYP81D1, CYP81D11, CYP86C2, CYP88A3, CYP94D2,
CYP97A3, CYP97B3, CYP98A3, CYP98A9, CYS1, CYT1, CZF1, D27, D6PK, DA1, DAD2, DAG1, DAG2, DAR2, DAR6, DAR7, DAZ1, DBP1, DCL3, DCL4, ddf2, DDI1, DEAR2, DEAR3, DEG15,
DEG2, DEG6, DEK1, DFL1, DGAT3, DGK2, DGK4, DGK7, DGL, DGR1, DGS1, DHDPS1, DI21, DIN2, DJ1A, DJ1F, DL1C, DL3, DME, DML1, DMP2, DMS11, DOF2, DOF4.5, DOGT1,
DOT5, DPB, DPBF2, DPE2, DPMS3, DREB26, DREB2B, DRIP2, DRM2, DRNL, DRT102, DSEL, DSI-1VOC, DUF2, DUF6, DUR, DWF1, DXR, DYL1, EB1a, EBP, EBS1, ECA1, ECA3, ECIP1,
ECS1, ECT3, EDA10, EDA11, EDA14, EDA24, EDA34, EDA5, EDA6, EDL1, EDS5, eEF-1Bb1, EEL, EFE, EGL3, EHB1, EHD2, EICBP.B, EIF4A-2, EIF4A1, eIF6A, EIL3, EIN2, ELF3, ELF4-L1,
ELF4-L2, ELF4-L3, ELF5A-1, ELIP2, emb1027, EMB1030, EMB1080, emb1129, emb1187, EMB1241, emb1427, EMB1444, EMB1467, emb1579, emb1974, EMB2279, EMB2369, EMB2719, EMB2730, emb2731, emb2734, EMB2743, emb2746, EMB2753, EMB2763,
EMB2769, EMB2785, EMB2794, EMB2799, EMB3006, EMB3011, EMB3105, EMB3142, EMB3144, EMB3147, EMB506, EME1A, EME1B, EMF1, ENDO4, ENODL14, ENODL16, ENODL18, ENODL9, EOL1, EPC1, EPF1, ER, ERCC1, ERD2,
ERD3, ERD6, ERF-1, ERF104, ERF12, ERF14, ERF38, ERF8, ERO2, ESC, ESD4, ESL1, ESR1, ETL1, ETO1, EXL2, EXL4, EXL6, EXO, EXO70A1, EXO70F1, EXO70H2, EXO70H5, EXO84B, EXPA10,
EXPA14, EXPA15, EXPA17, EXPA4, EXPA9, EXPB2, EXPB3, EXT3, EXT4, EYA, F8H, FAB1A, FAC1, FAD2, FAD3, FAF1, FAF3, FAF4, FAH1, FAS1, FAS2, FBH2, FBP, FBR12, FBS4,
FD, FED A, FES1, Fes1A, Fh5, FH6, FH8, FHL, FHY3, FIM1, FIP37, FK, FKD1, FKF1, FLA1, FLA14, FLA15, FLA17, FLC, FLK, FLP, FLS1, FMA, FMO, FMO GS-OX3,
FMO GS-OX5, FNR2, FOA1, FOLK, FP3, FP6, FPF1, FQR1, FRA1, FRA3, FRA8, FRB1, FRD3, FRI, FRS3, FRS4, FRU, FRUCT5, FT, FTIP1, FTRA2, ftsh4, FTSZ2-2, FUR1, FUT11,
FUT12, FWA, FZR2, G18E, G6PD1, G6PD6, GA1, GA20OX3, GA2OX2, GA2OX4, GA2OX8, GA3OX1, GA3OX4, GAD3, GAE6, GAF1, GAI, GALS2, GALT1, GAMMA-TIP, GAS41, GASA1, GASA4, GASA5, GASA6,
GATA11, GATA12, GATA13, GATA15, GATA19, GATA20, GATA27, GATA5, GATL2, GATL3, GATL5, GATL7, GBF6, GC1, GDU4, GDU5, GDU7, GH3.17, GH9B1, GH9B18, GH9B5, GH9B6, GH9B8, GH9C2, GID1A,
GID1B, GID1C, GILT, GIS2, GL3, GlcNAc1pUT2, GLN1.3, GLR2.6, GLR2.7, GLR2.8, GLR2.9, GLR3.6, GLTP2, GLU1, GLU2, GLX2-1, GLYI7, GMI1, GMII, GolS4, GONST4, GOS12, GPAT1, GPAT3, GPAT6,
GPDHp, GPP1, GPT1, GR-RBP3, GR1, GRF1, GRF11, GRF3, GRF4, GRF5, GRF6, GRI, GRP17, GRV2, GRXC1, GS2, GSL03, GSL04, GSL09, GSL1, GSL11, GSL12, GSL8, GSNAP, GSO1,
GSR2, GSTF10, GSTF11, GSTL2, GSTL3, GSTT2, GSTU11, GSTU12, GSTU13, GSTU22, GSTU25, GSTU26, GSTU3, GSTU5, GSTU9, GT18, GT2, GTA2, GTR1, GulLO2, GulLO3, GulLO4, GulLO6, GulLO7, GUS2,
GUS3, GUT1, GXM3, GYRB2, H2AXA, HA1, HA2, HA3, HA5, HA6, HA8, HA9, HAB1, HAF01, HAG2, HAI1, HAI3, HAK5, HAM4, HAOX2, HAT1, HAT22, HB-2, HB-3, HB-7,
HB17, HB20, HB21, HB22, HB23, HB30, HB32, HB33, HB4, HB5, HB51, HB53, HB6, HBI1, HBP1, HCF106, HCF136, HCF164, HCF244, HDG1, HEB1, HEI10, HEN2, HERK1, HEXO3,
HINT 2, HIPP21, HIPP22, HIPP25, HIPP27, HIR2, HIS4, HISN6B, HK2, HK5, HL, HLL, HLS1, HMA2, HMA4, HMG1, HMG2, HMGB3, HMGB5, HO4, HON5, Hop1, HOS15, HRB1, HS1,
HSF1, HSFA6B, HSFB3, HSFB4, HSI2, HSL1, HSP17.4, HSP70, Hsp70-2, HSP91, HSPRO2, HTB2, HUA1, HVA22D, HVA22J, HXK1, HYR1, IAA13, IAA15, IAA16, IAA18, IAA9, IAGLU, IBR5, ICK3,
ICK5, ICS2, IDD11, IDD12, IDD14, IDD16, IDD5, IDD7, IDH2, IDL1, IDL4, IDL5, IDN2, ILA, ILL3, IMB1, IMK2, IMPA-5, INT4, IPK1, IPK2a, IPK2BETA, IPT1, IPT2, IPT5,
IPT7, IQD12, IQD13, IQD14, IQD16, IQD22, IQD24, IQD25, IQD26, IQD28, IQD29, IQD3, IQD30, IQD5, IQD6, IQD7, IREG1, IRT3, IRX14, IRX14-L, IRX15-L, IRX9, ITPK4, J2, J8,
JAL23, JMJ18, JR1, KAC2, KAN2, KAN3, KAT1, KCO2, KCO3, KCS12, KCS13, KCS8, KEA2, KIN10, KIN11, KINESIN-13A, KLCR2, KMS1, KMS2, KNAT7, KNU, KP1, KRP2, KRP6, KT1,
KT2, KTF1, KUF1, KUOX1, KUP11, KUP3, KUP5, KUP6, KUP9, LAC1, LAC10, LAC8, LACS3, LACS9, LAG13, LARP6a, LAS, LAX1, LAX3, LBA1, LBD11, LBD15, LBO1, LCR, LCR12,
LCR13, LCR19, LCR23, LCR29, LCR31, LCR33, LCR36, LCR39, LCR41, LCR42, LCR47, LCR48, LCR49, LCR5, LCR50, LCR57, LCR60, LCR62, LCR67, LCR68, LCR69, LCR7, LCR82, LCR85, LD,
LDA, LEC2, LECRKA4.2, LEJ2, LEW1, LGT8, LHCA4, LHT7, LHW, LHY, LINC1, LINC3, LNG1, LOG1, LOG3, LOG4, LOG5, LOG6, LOJ, LOL2, LOV1, LOX1, LOX3, LOX4, LP1,
LPAT5, LPLAT2, LPP2, LPP3, LPPbeta, LPR2, LpxK, LRL2, LRR XI-23, LSD1, LSH5, LSM1B, LSM3B, LTI30, LTL1, LTP, LTP12, LTP6, LTPG2, LUG, LUL3, LUL4, LUP1, M17, MAB1,
MAF4, MAG1, MAKR2, MAKR3, MAKR5, MAN7, MAP1D, MAP2B, MAP3KA, MAP70-2, MAPKKK15, MAPKKK17, MAPKKK5, MAPR3, MBD7, MBD9, MBF1C, MBP2, MC8, MCA1, MCM2, MCM3, MCM5, MCT1, MEE14,
MEE18, MEE21, MEE22, MEE23, MEE29, MEE3, MEE47, MEE55, MEE59, MEE62, MEE66, MEF20, MEF29, MES1, MES12, MES14, MES15, MES16, MES7, MFDX2, MGH3, MGP, MGP2, MGT5, MGT7,
MGT9, MIOX5, MIR156c, MIR157a, MIR160b, MIR160c, MIR161, MIR164b, MIR164c, MIR165b, MIR166a, MIR166b, MIR166e, MIR168a, MIR168b, MIR169a, MIR169f, MIR172a, MIR172b, MIR172d, MIR173, MIR394a, MIR394b, MIR395e, MIR396b,
MIR397a, MIR399a, MIR405b, MIR405d, MIR407, MIR408, MIR413, MIR418, MIR472, MIR825, MIR834, MIR839, MIR842, MIR849, MIR858a, MIR862, MIR865, MIR866, MIR867, MIRO1, MKK4, MKS1, ML1, ML2, MLO1,
MLO10, MLO12, MLO13, MLO14, MLO7, MLO8, MLO9, MLP165, MLP31, MMT, MMZ2, MMZ3, MNS2, MOD1, MOL1, MP, MPK10, MPK12, MPK19, MPK4, MPK7, MPL1, MRL1, MS1, MSBP1,
mSFC1, MSL10, MSL6, MSL9, MSR1, MSRB1, MT2A, MTA, MTACP-1, mtACP2, MTHFR2, mtLPD2, MTM1, MTO2, MUB1, MUB4, MUG7, MUM2, MUS81, MVD1, MYA2, MYB100, MYB101, MYB102, MYB109,
MYB111, MYB113, MYB116, MYB118, MYB119, MYB14, MYB16, MYB21, MYB22, MYB27, MYB28, MYB29, MYB31, MYB32, MYB4, MYB40, MYB41, MYB43, MYB46, MYB49, MYB50, MYB51, MYB55, MYB56, MYB59,
MYB6, MYB61, MYB66, MYB68, MYB69, MYB70, MYB73, MYB77, MYB79, MYB80, MYB82, MYB84, MYB86, MYB87, MYB96, MYB97, MYBC1, MYC2, MYR1, NAC001, NAC005, NAC014, NAC028, NAC032, NAC036,
NAC044, NAC045, NAC046, NAC047, NAC048, NAC049, NAC052, NAC053, NAC057, NAC061, NAC062, NAC071, NAC077, NAC080, NAC083, NAC090, NAC097, NAC100, NAC101, NAC103, NAC2, NAC3, NAC6, NADK1, NADP-ME2,
NADP-ME3, NAF1, NANA, NAS4, NAT7, NCED3, NCED5, NCLPP7, NdhT, NDT1, NEK3, NEK5, NET1A, NET1B, NET1C, NF-YA2, NF-YA5, NF-YA9, NF-YB2, NF-YB7, NF-YC7, NF-YC8, NFU1, NFU3, NGA3,
NGA4, NHL2, NHL25, NHL3, NHX1, NHX5, NHX6, NIA2, NIH, NIK2, NIK3, NIMIN-2, NIMIN1, NINJA, NIP4;2, NIP5;1, NIT2, NIT3, NKS1, NLA, NMT2, NOL, NOV, NP3, NPGR2,
NPH4, NPSN13, NRAMP1, NRAMP2, NRB4, NRPA1, NRPA2, NRPB3, NRPB6A, NRPB8A, NRPB8B, NRPB9A, NRPD1A, NRPD7, NRS/ER, NRT1.1, NRT1.5, NRT1.7, NRT1.8, NRT2.2, NRT2.4, NRT2.6, NSH5, NTL, NTL9,
NTMC2T6.1, NTT, NUC, NUDT20, NUDT4, NUDT5, NUDX25, NUP1, OBP2, OBP3, OCT5, OEP80, OFP1, OFP4, OFP6, OFP7, OFP9, OHP2, OLEO3, OMT1, OPS, OPT9, ORC3, ORC4, ORC5,
ORP2A, ORP4C, ORTHL, OSM34, OTS2, OVA1, OVA2, OVA4, OVA6, OXP1, OXS3, OZF2, OZS1, P5CS1, PA2, PA200, PAA1, PAB8, PAC1, PAD3, PAD4, PAE2, PAHX, PAL3, PAL4,
PAO5, PAP1, PAP10, PAP15, PAP17, PAP19, PAP2, PAP20, PAP28, PAPS2, PAPS3, PAR2, PARP1, PAT1, PATL1, PBC2, PBE1, PBL1, PBP1, PCL1, PCME, PCR11, PDAT, PDCB4, pde194,
PDF1B, PDF2.5, PDIL5-3, PDLP6, PDLP7, PDV1, PECT1, PEI1, PEN3, PEPC1, PERK1, PERK12, PERK14, PERK8, PES2, PEX12, PEX6, PFA-DSP1, PFD3, PFD5, PFD6, PFK3, PFK4, PFK5, PG1,
PG2, PGA4, PGIP1, PGK1, PGL4, PGM, PGP1, PGP10, PHB, PHB3, PHB7, PHL1, PHO2, Phox3, Phox4, PHR1, PHS1, PHS2, PHT1;1, PHT1;2, PHV, PHYA, PHYB, PHYE, PI4K GAMMA 7,
PID, PID2, PIF7, PIN1, PIN3, PIN4, PIN6, PIN8, PIP1C, PIP2;5, PIP2;8, PIP3, PIP5K1, PIP5K2, PIP5K3, PIP5K9, PIPK10, PIRL4, PIRL5, PIT1, PK1B, PK3, PKR2, PKT3, PLA-I{beta]2,
PLA-I{gamma}1, PLA2-ALPHA, PLAT3, PLL1, PLP8, PLR1, PLT1, PLT2, PMAT1, PME1, PME3, PME38, PMEAMT, PMEPCRA, PMEPCRF, PMR5, PMT1, PNG1, POL, POLGAMMA1, POLGAMMA2, POLH, POP2, POR C, PP2-A1,
PP2-A13, PP2-A14, PP2-A2, PP2-A7, PP2-B14, PP2-B5, PP2C52, PP2C74, PPa5, PPC1, PPC3, pPLAIIIbeta, PPX2, PQL3, PRA1.G2, PRIN2, PRK4, PRL1, PRMT4A, PROPEP5, PRORP2, PRORP3, PRP1, PRP2, PRP39-2,
PRP40B, PRP40C, PRR1, PRR2, PRS, PS2, PSAG, PSBP-1, PSD1, PSK1, PSK2, PSK4, PSL4, PSRP2, PSRP4, PSS1, PSY1R, PTB3, PTF1, PTI1-4, PTL, PTM, PUB12, PUB14, PUB17,
PUB18, PUB22, PUB25, PUB29, PUB4, PUB9, PUM11, PUM12, PUM5, PUM8, PUP5, PUR2, PUT2, PUX4, PWD, PXY, PYL4, PYR1, PYRD, QC, QKY, QRT1, QRT3, QSOX2, QUL1,
QUL2, QWRF8, RAB1A, RAB7B, RABA1g, RABA4C, RABG3A, RAC10, RAD51B, RAD51D, RALFL12, RALFL13, RALFL3, RALFL33, RALFL4, RALFL5, RALFL8, RAP, RAP2.2, RAP2.7, RBCS1B, RBL, RBL14, RBL2, RBL4,
RBL6, RBOH F, RBOHB, RBP45B, RBP47A, RBP47B, RBP47C, RBP47C', RCAR1, RCAR3, RCD1, RCI2A, RCK, RD21A, RD22, RDR1, RDR2, REF6, REM22, REV, RFC1, RGD3, RGE1, RGF5, RGL2,
RGLG2, RGP2, RGXT3, RH36, RHA1, RHA1B, RHA2B, RHA3B, RHB1A, RHD1, RHL41, RHM1, RHS14, RIC2, RIC7, RID3, RIE1, RIF10, RIN4, RING, RIP2, RIP3, RIP4, RIP5, RKP,
RLP18, RLP29, RLP38, RLP46, RLP55, RLP56, RNEE/G, RNL, RNS3, ROC7, ROPGEF13, ROPGEF14, ROPGEF2, ROPGEF3, ROPGEF5, ROPGEF8, RPB5E, RPK1, RPK2, RPL, RPL12-B, RPL9, RPN10, RPN8A, RPP8,
RPS17, RPS18C, RPS2, RPS28, RPS6, RR2, RR20, RR3, RR5, RRC1, RRP41, RRS1, RRTF1, RS40, RS41, RSH1, RSH2, RSL4, RTE1, RTFL17, RTFL2, RTFL21, RTFL8, RTL3, RTNLB3,
RUL1, RUP2, RUS6, RUXF, RVE1, RVE2, RWA1, RXF26, SAC51, SADHU2-1, SADHU3-1, SADHU5-2, SADHU8-1, SAG101, SAP, SAP130a, SAPX, SARK, SAUR36, SAUR9, SBH1, SBT4.12, SC3, SCA3, SCAB1,
SCC3, SCL13, SCL14, SCL3, SCO3, scpl10, SCPL19, scpl20, scpl28, scpl44, SCPL45, scpl46, scpl47, SCPL7, SCRL23, SCRL6, SDE3, SDG11, SDG25, SDG37, SDG4, SDH8, SDR1, SDR2, SEC1A,
SECA2, SEOR1, SEP4, SERAT1;1, SERK2, SERK4, SETH6, SFC, SFH3, SFP1, SGP2, SGR4, SGR9, SGT1A, SGT1B, SHA, SHB, SHM4, SHN1, SHOT1, SHP2, SHS1, SHW1, SIB1, SIG2,
SIGC, SIM, SINAT2, SIP1, SIP3, SK1, SKIP2, SKOR, SKS1, SKS2, SKS6, sks9, SKU5, SLAH2, SMO1-1, SMO2-1, SMP1, SNAP33, SNF4, SNF7.2, SNRK2.10, SOB3, SOG1, SON1, SOS1,
SOS3, SOT7, SP1L2, SP1L4, SPC98, SPDS1, SPH1, SPL, SPL10, SPL12, SPL14, SPL15, SPL4, SPL5, SPL7, SPL9, SPS1F, SPT, SPX2, SQE3, SQE6, SR1, SRF1, SRF2, SRF5,
SRF6, SRF7, SRF8, SRG1, SRO2, SRO3, SRS3, SRS5, SRS6, SS1, SS3, SSL1, SSL3, ST4A, STH, STM, STN7, STOMAGEN, STOP1, STP1, STRS2, STT3A, STY46, STZ, SUB,
SUB1, SUC1, SUE4, SUF4, SULTR1;1, SULTR1;2, SULTR2;1, SULTR3;1, SULTR3;5, SULTR4;1, SUMO5, SUP, SUR1, SUS1, SUS3, SUS6, SUT2, SUT4, SUVH1, SUVH7, SVL1, SWEET1, SWEET10, SWEET11, SWEET12,
SWEET13, SWEET14, SWEET3, SWEET7, SWEET8, SYD, SYN4, SYP112, SYP131, SYP23, SYP42, SYP72, SYTD, TADA, TAFII15, TAFII59, TAS1B, TAS3b, TBL13, TBL14, TBL22, TBL26, TBL32, TBL33, TBL34,
TBL36, TBL39, TBL43, TBL5, TBL8, TBP1, TCH4, TCL2, TCP16, TCP20, TCP3, TCP4, TCX2, TED4, TEL1, TET5, TET7, TET8, TFIIB, TFL1, TFL2, TGA3, TGA6, TGG2, TH7,
THO1, THY-1, TIC, TIFY8, TIM9, TIR1, TLL1, TLP10, TLP11, TLP3, TLP7, TLP9, TMKL1, TMT1, TOC120, TOC132, Toc90, TOE2, TOE3, TOPP4, TOPP6, TOR, TPD1, TPL, TPLATE,
TPPF, TPPI, TPR1, TPR16, TPR2, TPR5, TPS1, TPS10, TPS11, TPS2, TPS7, TRA2, TRE1, TRFL5, TRFL6, TRIP-1, TRM14, TRM15, TRM19, TRM20, TRM21, TRM23, TRM24, TRM25, TRM26,
TRM31, TRM4, TRM7, TRM8, TRP1, TSA1, TT1, TT12, TT16, TTA1, TTG2, TTL1, TTN1, TUB2, TUB9, Tudor2, TXR1, U1A, U3B, U3D, U49.1, UAP56a, UBC11, UBC20, UBC23,
UBC30, UBC36, UBC5, UBC6, UBC9, UBL5, UBP13, UBP18, UBP1B, UBP20, UBP5, UBQ1, UBQ10, UBQ4, UCC2, UCN, UFO, UGD3, UGE1, UGE3, UGE5, UGT71C3, UGT72E2, UGT75B1, UGT76C2,
UGT78D3, UGT84A2, UKL3, UMAMIT1, UMAMIT11, UMAMIT14, UMAMIT16-psi, UMAMIT17, UMAMIT21, UMAMIT25, UMAMIT29, UMAMIT30, UMAMIT31, UMAMIT32, UMAMIT35, UMAMIT41, UMAMIT42, UMAMIT45, UMAMIT9, UNE12, UNE4, UNE9, UPL1, UPL4, URH1,
USPL1, UTR6, UVR8, VAL3, VAM3, VAMP711, VAMP713, VAP27-1, VEL1, VEL2, VGDH2, VHA-A1, VHA-A2, VHA-A3, VIP1, VLN2, VLN4, VLN5, VND1, VPS11, VPS15, VPS26B, VPS28-1, VPS41, VPS54,
VPS60.1, VTE5, WAK1, WAK3, WAKL10, WAT1, WAV2, WAVE2, WAVH1, WES1, WIP1, WIP3, WNK2, WOX1, WOX11, WOX13, WOX14, WOX2, WOX4, WOX7, WOX8, WPP1, WPP2, WR3, WRI4,
WRKY14, WRKY17, WRKY18, WRKY20, WRKY21, WRKY23, WRKY25, WRKY29, WRKY31, WRKY32, WRKY35, WRKY36, WRKY39, WRKY4, WRKY47, WRKY48, WRKY59, WRKY65, WRKY66, WRKY69, WRKY7, WRKY70, WRKY75, WRKY8, XBCP3,
XERICO, XI-I, XIF, XIG, XIH, XLG3, XPB1, XPL1, XRCC2, XRN3, XTH10, XTH15, XTH16, XTH29, XTH30, XTH31, XTH33, XTH7, XTH8, XTH9, XYL1, XYL4, XYP2, YAB3, YAK1,
YSL1, YSL3, YSL5, YSL8, YUC3, YUC4, YUC5, YUC8, YUC9, ZAT6, ZCF125, ZCF61, ZF14, ZF3, ZFP3, ZFP4, ZFP8, ZFWD1, ZIF1, ZIP1, ZIP3, ZIP5, ZPR2, ZPR3, ZPR4
